microRNA set: GO0006771 riboflavin metabolic process
Species: Homo sapiens
Database: miEAA, miRWalk GO mature

microRNAs (7):
- hsa-let-7b-5p
- hsa-miR-103a-3p
- hsa-miR-16-5p
- hsa-miR-186-5p
- hsa-miR-320a-3p
- hsa-miR-877-3p
- hsa-miR-98-5p
